Transcription factor: EVX1 (even-skipped homeobox 1)
Species: Homo sapiens
Database: ChEA3 tissue library, heart
Content: genes co-expressed with the factor in samples of this tissue

Co-expressed genes (300):
MIXL1, MSGN1, CER1, TNS4, TBXT, DKK4, DLL3, WNT3A, TBX6, FGF17, HMX1, SHISAL2B, SP5, NTS, NOTUM, MEPE, MESP2, GAL, LZTS1, GLIPR1L1, HPDL, TMPRSS11E, GSC, GAPDHP37, LHX1,
MESP1, GRP, GAPDHP46, CDX4, ARHGAP40, KCNF1, TAGLN3, CHGA, EOMES, GAPDHP44, MIR9-1HG, RIPPLY2, SPATA16, MMP9, WNT8A, SNAI1, FZD10, PYDC1, SFN, KRT16P1, CTD-2311M21.2, RP11-44N17.1, BARX1, GAPDHP63, DLX2,
NUDT15, GAPDHP29, ZIC2, CDX1, SLC32A1, TUBB2B, DRD5, OR52A1, LGALS7B, PRR23D1, LLNLF-173C4.2, CYP26A1, KRT16P3, EBI3, KCNK17, CA2, RFPL2, SOX14, ADRA2C, C1orf94, TRBC2, TUBB2A, MAGEB17, CAPG, GRM4,
ZAP70, CNGA4, FGF4, TCF7, HLA-G, PDE6G, BCL2L12, APLNR, UPP1, PLAU, VGF, SEMG1, KRT16P2, RPSAP53, NECAB2, HMGA1, PTPRN, RTBDN, RRP9, TUBB3, GARIN1B, CD1D, HSPA8P8, AC019097.7, CRYBB1,
ETV4, CDC20P1, CNTFR, KIF21B, RP11-147K6.2, AC018738.2, ADGRB1, MMP13, SMIM24, CTB-147C22.3, LSR, SPANXC, TLX3, SNCB, STMN4, PPP2R2C, SYT5, GNG4, CDX2, PALM3, KCNG1, PKP3, SP7, F2RL1, ZNF165,
AADACL3, LTB, KRT75, CHRNA9, LIMD2, ENTPD2, RBP1, GAPDHP65, TMEM132D, ST14, DPEP3, CDC20, MATN4, RP4-765C7.2, KCNQ2, MAB21L4, RP11-34P13.15, PLSCR2, C7orf57, RAX, PRELID1P1, CLMB, HMGA1P1, GBX2, UBE2SP2,
PKM, PAEP, LPO, TUBB2BP1, SOCS1, RPL29P2, SUSD3, MSX1, KLC3, GABRD, EPHA1, PYCARD, RPL5P8, GH2, FSCN1, CD164L2, PRR23D2, GPR143, INA, RPSAP11, CLDN7, TUBB8P6, RPL17P20, POU2F3, CRMP1,
GJB3, RPL8, EEF1A1P17, CLDN3, RAB38, EMX1, OCIAD2, TUBB8B, GMPSP1, GALE, KREMEN2, CTC-458A3.1, VRTN, UNC5A, CORO2A, PSRC1, FBL, GALNT14, GDAP1L1, NODAL, EPHX3, GRIK4, SPINT1, ABRACL, FKBP1B,
C19orf84, SOX15, PKMYT1, PRSS8, ZFP42, B3GAT1, PADI3, LLNLF-176F2.1, RAB25, ENO2, RESP18, RP11-543B16.2, GAD1, ALYREF, ANO9, AC007365.4, SLC7A10, RPL3P2, CLDN6, NCAN, PPIAP31, RTN4R, TAC1, MROH3P, ANKRD33,
GAPDHP51, SPANXD, ACTG1, SSC4D, STX3, PGK1P2, CRYGD, TTC9, LYPD3, RCE1, FABP5P1, RP11-169K16.8, MYBL2, RPL10L, RP1-228H13.1, BSCL2, CTA-351J1.1, DRC7, NUDT1, LCK, RP11-166J22.1, TEDC2, RP11-371A22.1, KDF1, PYY,
ZNF581, ALPL, UBE2C, RPS2, RPS4XP19, CKMT1A, EEF1A1P34, RNASEH2A, BAIAP3, LMTK3, CCNE1, RP11-104D3.2, RPSAP49, LYPLA2, SNRPB, RPS6KA1, RP11-538P18.1, FBXO2, RPL8P2, CDC42BPG, CKS1B, DUSP5, LRRC8A, CKMT1B, SH2D3A,
UNC93B6, ATP8B3, LRRC3, CRB3, SNRPA, ORAI1, L1CAM, ELMO3, NPM1P9, TCERG1L, FBXL16, RPL7AP66, PPP1R17, SLC25A22, CTB-102L5.4, C11orf98, UBBP1, IGLON5, C1QL2, GAL3ST1, MTFP1, NGEF, KB-1683C8.1, KRTCAP3, SEPHS1
